Organism: Mus musculus
Source: Mouse Genome Informatics, Mammalian Phenotype annotations of single-gene genotypes

Genes whose perturbation gives this phenotype (1):
- Etv1 (ets variant 1): Etv1<tm1Tmj>/Etv1<tm1Tmj> PMID:16493690; Etv1<tm2Tmj>/Etv1<tm2Tmj> PMID:16493690

Further genes annotated to more specific terms (1):
- Etv4 (ets variant 4)

Phenotype: abnormal pacinian corpuscle morphology
any structural anomaly of any of the rapidly adapting mechanoreceptors found in subcutaneous tissue beneath both hairy and glabrous skin, and which normally contain an afferent nerve fiber surrounded by a capsule with multiple concentric layers; trasmit signals generated by vibrations when grasping an object
Identifier: MP:0000988
Synonyms: abnormal lamellar corpuscle morphology; abnormal lamellated corpuscle morphology
Parent terms: is a abnormal cutaneous/subcutaneous mechanoreceptor morphology
Child terms with annotated genes: decreased pacinian corpuscle number (2); small pacinian corpuscles (2)
